GO Cellular Component Annotations 2023
Organism: Homo sapiens
Source: Harmonizome
curated annotations of genes with cellular components

UDP-N-acetylglucosamine-lysosomal-enzyme N-acetylglucosaminephosphotransferase complex: GNPTG
  A protein complex that possesses UDP-N-acetylglucosamine-lysosomal-enzyme N-acetylglucosaminephosphotransferase activity; the bovine complex contains disulfide-linked homodimers of 166- and 51-kDa subunits and two identical, noncovalently associated 56-kDa subunits. (Gene Ontology, GO_0070622)
mitochondrial isocitrate dehydrogenase complex (NAD+): IDH3A, IDH3B, IDH3G
calcitonin family receptor complex: CALCRL, RAMP1, RAMP2, RAMP3
RNA polymerase I core factor complex: TAF1B
  A RNA polymerase I-specific transcription factor complex that is required for the transcription of rDNA by RNA polymerase I. In yeast the complex consists of Rrn6p, Rrn7p, and Rrn11p. (Gene Ontology, GO_0070860)
cytoplasmic side of apical plasma membrane: C2CD2L, EXOC7, EZR, FRMD1, FRMD6
succinate dehydrogenase complex (ubiquinone): SDHA, SDHB, SDHC, SDHD
  The enzyme that catalyzes the oxidation of succinate and ubiquinone to fumarate and ubiquinol; involved in aerobic respiration, repressed in anaerobic respiration. (Gene Ontology, GO_0045257)
cytoplasmic side of endosome membrane: CDIP1, LITAF, LOC101929989, RAB21, RAB5A, SNX5
  The side (leaflet) of the endosome membrane that faces the cytoplasm. (Gene Ontology, GO_0010009)
lumenal side of lysosomal membrane: CTSA, HSPA8
sarcoplasmic reticulum lumen: CASQ1, CASQ2, HRC, TRDN
  The volume enclosed by the membranes of the sarcoplasmic reticulum. (Gene Ontology, GO_0033018)
mitochondrial alpha-ketoglutarate dehydrogenase complex: BCKDHA, BCKDHB, BCKDK, DBT, DLD, KGD4
  Mitochondrial complex that possesses alpha-ketoglutarate dehydrogenase activity. (Gene Ontology, GO_0005947)
mitochondrion-derived vesicle: DNM1L, PRKN, VPS35
extrinsic component of endoplasmic reticulum membrane: EMC2, GBA2, MMP27, PML, TOR1A, ZC3H12A
  The component of the endoplasmic reticulum membrane consisting of gene products and protein complexes that are loosely bound to one of its surfaces, but not integrated into the hydrophobic region. (Gene Ontology, GO_0042406)
mitochondrial ATP-gated potassium channel complex: ABCB8, CCDC51
alphav-beta3 integrin-IGF-1-IGF1R complex: IGF1, IGF1R, ITGAV, ITGB3
  A protein complex that consists of an alphav-beta3 integrin complex bound to insulin-like growth factor-1 (IGF-1) and type I insulin-like growth factor receptor (IGF1R). IGF1R is a heterotetramer that consists of two alpha-subunits and two beta-subunits. (Gene Ontology, GO_0035867)
cyclin D2-CDK4 complex: CCND2, CDK4
  A protein complex consisting of cyclin D2 and cyclin-dependent kinase 4 (CDK4). Cyclins are characterized by periodicity in protein abundance throughout the cell cycle. Cyclin-dependent kinases represent a family of serine/threonine protein kinases that become active upon binding to a cyclin regulatory partner. (Gene Ontology, GO_0097129)
cortical endoplasmic reticulum: ARV1, ASPH, C2CD2L, EMD, STIM1, STIMATE
  A cortical network of highly dynamic tubules that are juxtaposed to the plasma membrane and undergo ring closure and tubule-branching movements. (Gene Ontology, GO_0032541)
glial cytoplasmic inclusion: FBXO7
  Non-membrane-bound cytoplasmic inclusions composed of 10-40 nm granule-coated fibrils. These inclusions have an abnormal accumulation of alpha-synuclein protein and are found in association with multiple system atrophy. (Gene Ontology, GO_0097409)
cyclin D3-CDK4 complex: CCND3, CDK4
  A protein complex consisting of cyclin D3 and cyclin-dependent kinase 4 (CDK4). Cyclins are characterized by periodicity in protein abundance throughout the cell cycle. Cyclin-dependent kinases represent a family of serine/threonine protein kinases that become active upon binding to a cyclin regulatory partner. (Gene Ontology, GO_0097130)
smooth endoplasmic reticulum membrane: FTCD, HSD3B1, HSD3B2, STX17, TTYH1
  The lipid bilayer surrounding the smooth endoplasmic reticulum. (Gene Ontology, GO_0030868)
calcium ion-transporting ATPase complex: PLN
  Protein complex that carries out the reaction: ATP + H2O + Ca2+(out) = ADP + phosphate + Ca2+(in). (Gene Ontology, GO_0090534)
presynaptic intermediate filament cytoskeleton: RAD51
protein C inhibitor-PLAT complex: SERPINA5
  A heterodimeric protein complex that contains protein C inhibitor (SERPINA5) and tissue-type plasminogen activator (PLAT); formation of the complex inhibits the serine protease activity of tissue-type plasminogen activator. (Gene Ontology, GO_0036026)
chromosome, subtelomeric region: ATRX, SIRT6
rough endoplasmic reticulum membrane: MACO1, RPL27, RPS26, RPS28, RPS29, UBA1
  The lipid bilayer surrounding the rough endoplasmic reticulum. (Gene Ontology, GO_0030867)
potassium ion-transporting ATPase complex: ABCC8, ABCC9, KCNJ8
  Protein complex that carries out the reaction: ATP + H2O + K+(out) = ADP + phosphate + K+(in). It is a high affinity potassium uptake system. The E. coli complex consists of 4 proteins: KdpA is the potassium ion translocase, KdpB is the ATPase, and KdpC and KdpF seem to be involved in assembly and stabilization of the complex. (Gene Ontology, GO_0031004)
cytoplasmic side of mitochondrial outer membrane: BECN1, LRRK2
  The external (cytoplasmic) face of the mitochondrial outer membrane. (Gene Ontology, GO_0032473)
protein C inhibitor-TMPRSS11E complex: SERPINA5
  A heterodimeric protein complex that contains protein C inhibitor (SERPINA5) and transmembrane protease serine 11E (TMPRSS11E); formation of the complex inhibits the serine protease activity of transmembrane protease serine 11E. (Gene Ontology, GO_0036025)
glial limiting end-foot: ADGRG1
  Terminal process of astrocyte that extends to the surface of the central nervous system. Together, glial limiting end-feet form the glial limiting membrane or glia limitans. (Gene Ontology, GO_0097451)
protein C inhibitor-thrombin complex: SERPINA5
  A heterodimeric protein complex that contains protein C inhibitor (SERPINA5) and thrombin (F2); formation of the complex inhibits the serine protease activity of thrombin. (Gene Ontology, GO_0036028)
cyclin B1-CDK1 complex: CCNB1, CDK1
  A protein complex consisting of cyclin B1 and cyclin-dependent kinase 1 (CDK1). Cyclins are characterized by periodicity in protein abundance throughout the cell cycle. Cyclin-dependent kinases represent a family of serine/threonine protein kinases that become active upon binding to a cyclin regulatory partner. (Gene Ontology, GO_0097125)
